Organism: Homo sapiens
Source: miEAA, GO Annotations indirect mature

microRNAs (131):
hsa-let-7a-5p, hsa-miR-106b-5p, hsa-miR-1200, hsa-miR-1285-3p, hsa-miR-1292-3p, hsa-miR-133a-5p, hsa-miR-138-5p, hsa-miR-139-3p, hsa-miR-1468-3p, hsa-miR-16-5p, hsa-miR-17-3p, hsa-miR-181a-2-3p, hsa-miR-193b-3p, hsa-miR-197-3p, hsa-miR-19a-3p, hsa-miR-19b-3p, hsa-miR-203a-5p, hsa-miR-215-3p, hsa-miR-218-5p, hsa-miR-24-3p, hsa-miR-2681-5p, hsa-miR-29b-2-5p, hsa-miR-3140-5p, hsa-miR-3145-5p, hsa-miR-3160-3p,
hsa-miR-3187-5p, hsa-miR-324-5p, hsa-miR-34b-3p, hsa-miR-3614-5p, hsa-miR-3622a-5p, hsa-miR-3713, hsa-miR-371a-5p, hsa-miR-371b-5p, hsa-miR-372-5p, hsa-miR-373-5p, hsa-miR-377-5p, hsa-miR-378a-5p, hsa-miR-378g, hsa-miR-4252, hsa-miR-4284, hsa-miR-4452, hsa-miR-4455, hsa-miR-4486, hsa-miR-4487, hsa-miR-455-3p, hsa-miR-4640-5p, hsa-miR-4649-5p, hsa-miR-4680-3p, hsa-miR-4714-3p, hsa-miR-4726-5p,
hsa-miR-4760-3p, hsa-miR-4768-3p, hsa-miR-4777-5p, hsa-miR-4793-3p, hsa-miR-484, hsa-miR-4999-3p, hsa-miR-506-5p, hsa-miR-508-5p, hsa-miR-5189-5p, hsa-miR-518d-5p, hsa-miR-518e-5p, hsa-miR-518f-5p, hsa-miR-519a-5p, hsa-miR-519b-5p, hsa-miR-519c-5p, hsa-miR-520c-5p, hsa-miR-522-5p, hsa-miR-523-5p, hsa-miR-526a-5p, hsa-miR-548a-5p, hsa-miR-548ab, hsa-miR-548ad-5p, hsa-miR-548ae-5p, hsa-miR-548ag, hsa-miR-548aj-5p,
hsa-miR-548ak, hsa-miR-548am-5p, hsa-miR-548ap-5p, hsa-miR-548aq-5p, hsa-miR-548ar-5p, hsa-miR-548as-5p, hsa-miR-548au-5p, hsa-miR-548aw, hsa-miR-548ay-5p, hsa-miR-548b-5p, hsa-miR-548bb-5p, hsa-miR-548c-5p, hsa-miR-548d-5p, hsa-miR-548f-5p, hsa-miR-548g-5p, hsa-miR-548h-5p, hsa-miR-548i, hsa-miR-548j-5p, hsa-miR-548o-5p, hsa-miR-548q, hsa-miR-548w, hsa-miR-548x-5p, hsa-miR-548y, hsa-miR-558, hsa-miR-559,
hsa-miR-564, hsa-miR-574-5p, hsa-miR-6086, hsa-miR-612, hsa-miR-6131, hsa-miR-615-3p, hsa-miR-616-3p, hsa-miR-616-5p, hsa-miR-649, hsa-miR-6499-3p, hsa-miR-6500-3p, hsa-miR-6508-3p, hsa-miR-6509-3p, hsa-miR-6512-3p, hsa-miR-6516-5p, hsa-miR-661, hsa-miR-665, hsa-miR-6720-5p, hsa-miR-6729-5p, hsa-miR-6760-3p, hsa-miR-6840-3p, hsa-miR-6860, hsa-miR-6867-5p, hsa-miR-744-5p, hsa-miR-766-3p,
hsa-miR-7703, hsa-miR-877-5p, hsa-miR-887-3p, hsa-miR-9-5p, hsa-miR-92a-1-5p, hsa-miR-939-3p

microRNA set: 10-formyltetrahydrofolate biosynthetic process (GO:0009257)
